Gene set: THAP7-AS1
Species: Homo sapiens
Database: Enrichr library lncHUB lncRNA Co-Expression
Set type: genes whose expression correlates most with the named gene across public RNA-seq samples
Resource: https://amp.pharm.mssm.edu/lnchub/

Genes (100):
ZDHHC8 ARIH2OS ANKRD54 IFT27 IFI27L1 ST3GAL3 ADCK1 MRPL40 RNF25 UCK1 PDXP RPUSD2 NAA80 CINP UFSP1 TCEA2 ARL2 TXN2 WDR83 PI4KA YJU2 TAB1 NDUFS7 TMEM175 MED15
TPGS1 TFIP11 ETV2 DNAJC30 MRPS11 LIN7B TRMT2A NDUFAF3 MDP1 FLYWCH1 WDR24 SAMM50 NUBP2 POLR2F CCDC142 FKBP8 ESS2 CYB5D2 CDPF1 MLST8 ARL2-SNX15 C16orf86 SRRD LZTR1 OXLD1
TAF6L HIRIP3 LIN37 SLC25A1 THAP7 SLC7A4 INO80B CFAP410 CRKL ANKRD13C-DT P2RX6 CUTA PEX39 ZMAT5 GPATCH3 SNAP29 NOL12 MYG1 ELP6 NFKBIL1 PIN1 RING1 KLHL22 TTLL1 B3GAT3
ZNF688 RHBDD3 GPR137 FMC1 HEXIM2 DHPS ALKBH4 TSR3 SNU13 RNASEK TUT1 MRPL53 SGF29 UFD1 ZNF358 MBLAC1 GPANK1 FBXL15 LRRC24 COMMD4 SMDT1 FNDC10 C19orf73 SMIM29 DGCR6L
